GO term: proteasome activator complex
Species: Bos taurus
Database: Gene Ontology annotations
Description: A multisubunit complex that activates the hydrolysis of small nonubiquitinated peptides by binding to the proteasome core complex.
Identifier: GO:0008537
Parent terms: is a protein-containing complex; part of proteasome accessory complex
Aspect: cellular component
Evidence codes: IEA electronic annotation

Genes annotated directly (3):
- PSME1 (proteasome activator subunit 1): part of, IEA
- PSME2 (proteasome activator subunit 2): part of, IEA
- PSME3 (proteasome activator subunit 3): part of, IEA
